GO term: regulation of protein deneddylation
Species: Caenorhabditis elegans
Database: Gene Ontology annotations
Description: Any process that modulates the rate, frequency, or extent of protein deneddylation, the removal of a ubiquitin-like protein of the NEDD8 type from a protein.
Identifier: GO:0060625
Parent terms: is a regulation of protein modification by small protein conjugation or removal
Regulates: regulates protein deneddylation
Aspect: biological process
Evidence codes: IGI genetic interaction; IMP mutant phenotype

Genes annotated directly (7):
- cand-1 (Cullin-associated NEDD8-dissociated protein 1): involved in, IMP PMID:20659444
- cdr-2 (CaDmium Responsive): involved in, IGI with rfl-1 PMID:19528325
- elks-1 (ELKS/RAB6-interacting/CAST family member 2): involved in, IGI with rfl-1 PMID:19528325
- F22B8.7 (MOSC domain-containing protein): involved in, IGI with rfl-1 PMID:19528325
- mnk-1 (MAP kinase-interacting serine/threonine-protein kinase mnk-1): involved in, IGI with rfl-1 PMID:19528325
- sao-1 (GYF domain-containing protein;Suppressor of aph-1): involved in, IGI with rfl-1 PMID:19528325
- T26E3.6 (DUF7107 domain-containing protein): involved in, IGI with rfl-1 PMID:19528325
